Gene list: GOMF_PHOSPHATIDYLINOSITOL_3_4_5_TRISPHOSPHATE_5_PHOSPHATASE_ACTIVITY
Species: Mus musculus
Database: MSigDB 2026.2.Mm, GO molecular function
Description: phosphatidylinositol-3,4,5-trisphosphate 5-phosphatase activity
Exact source: GO:0034485

Members (10):
Fig4, Inpp5d, Inpp5e, Inpp5j, Inpp5k, Inppl1, Ocrl, Ptprq, Synj1, Synj2
